delta-beta-thalassemia
Homo sapiens, GenCC gene-disease validity submissions

Identifier: MONDO:0016489

Genes (3):
- HBG1 (hemoglobin subunit gamma 1): supportive (autosomal recessive, Orphanet) PMID:18932066
- HBB (hemoglobin subunit beta): supportive (autosomal recessive, Orphanet) PMID:18932066; strong (autosomal dominant, PanelApp Australia) PMID:20301599 PMID:29700171
- HBD (hemoglobin subunit delta): supportive (autosomal recessive, Orphanet) PMID:1301204
